PMC9377669-tx1c00392 Si 002.xlsx-Folic Acid-ZNF503 ZNF503
Homo sapiens, Enrichr library Rummagene transcription factors

Study: PMC9377669
Set type: gene sets mined from supplementary tables of open-access papers
Resource: https://rummagene.com/

Genes (654):
ABAT, ABCA1, ABCG1, ABCG2, ABHD12B, ACKR3, ACSL1, ACTA1, ACTC1, ACTG2, ADAMTS18, ADGRG2, ADGRG6, ADGRV1, AFDN, AFF3, AFF4, AGTPBP1, AKAP9, AKR1C1, AKR1C2, AKR1C3, AKR1C4, ALDH1L2, ALG10,
ALG10B, AMIGO2, ANKLE1, ANKRD12, ANKRD37, ANO4, ANXA1, ANXA3, AP1AR, APCDD1, APELA, API5, APOBEC3B, APOBEC3D, APOBEC3F, APOBEC3G, APOBEC3H, AQP3, AREG, ARHGAP24, ARHGAP29, ARID5B, ARMH4, ARRB1, ARX,
ASPM, ATF5, ATP6V0A4, ATRX, B3GALNT1, B3GALT5, B3GNT7, BCL6, BCLAF1, BDP1, BMP2, BOD1L1, BOLA2, BOLA2B, CACNA2D1, CADM2, CALB1, CALCA, CALCR, CBL, CBX4, CCDC18, CCDC186, CCDC88A, CCDC92,
CCL26, CCN2, CCNA1, CCR7, CD44, CDA, CDH11, CDK1, CDK6, CDX1, CDX2, CEBPB, CENPE, CENPF, CEP290, CFAP95, CFAP97, CH25H, CHAC1, CHD2, CHST15, CLCN5, CLDN11, CLGN, CLMP,
CNTN1, CNTNAP2, COL6A1, COLEC12, CPM, CREB5, CRYBG1, CTCFL, CTH, CTHRC1, CUZD1, CXCL14, CXCL5, CXCL6, CXCR2, CXCR4, CYP1B1, CYP26A1, DACH1, DAZ1, DAZ2, DAZ3, DAZ4, DAZL, DCLK1,
DDIT3, DDIT4, DDX17, DDX6, DESI2, DHRS2, DHRS3, DIO2, DKK1, DKK4, DLG1, DLGAP1, DLK1, DLX5, DLX6, DMRT1, DMXL1, DNAJC15, DNER, DPP10, DSC2, DSEL, DST, DTNA, DUSP4,
DUSP5, DUSP6, DUSP9, DYNC1I1, EDAR, EDNRB, EEA1, EED, EEF1D, EGFL6, EGR1, EGR3, EIF4G3, EIF5B, ELAVL3, ELMOD1, ELOVL2, EML1, ENC1, EOMES, EPAS1, EPHA4, EPHB1, ESCO1, ESYT2,
ETS1, ETS2, ETV1, ETV4, ETV5, FAM13C, FAM162A, FAM167A, FAM76B, FAR1, FAT3, FBXL13, FBXL14, FBXO22, FEZ1, FGD4, FGF18, FGF19, FGF2, FGF21, FGF4, FGF8, FGFBP3, FILIP1, FILIP1L,
FLT1, FOS, FOSL1, FOXA2, FOXG1, FOXP2, FSD1L, FST, FSTL5, FUT9, FZD1, FZD10, FZD3, G0S2, G3BP1, GABBR2, GABRA5, GABRB2, GAD1, GADD45B, GADD45G, GAL, GAS1, GATA4, GATM,
GDF15, GDF3, GEN1, GLB1L3, GNAL, GOLGA4, GPAT3, GPM6A, GPR83, GPRIN3, GREB1L, GSAP, GTSF1, GULP1, H1-2, H1-3, H1-4, H2BC5, HAS2, HAS3, HEATR1, HEATR3, HERPUD1, HEY1, HHEX,
HINT3, HMGCS1, HNRNPU, HOXA1, HOXA3, HOXA5, HOXB1, HOXB2, HOXB3, HOXB8, HOXD1, HPGD, HRK, HS6ST2, HSPA2, HTR1D, HTR7, HUNK, ID1, ID4, IER3, IFRD1, IGFBP3, IGFBP7, IGFBPL1,
IL15, INHBE, INSM1, IQCH, IRX1, JAKMIP2, JCAD, JMJD1C, JUN, KCNT2, KCTD16, KDR, KIF14, KIF1A, KIF21A, KIF26B, KLF4, KLHL14, KMT2A, KNL1, KRT19, L1TD1, LACC1, LAMP3, LAMP5,
LAYN, LCK, LEF1, LEFTY1, LEFTY2, LHFPL6, LIFR, LIMCH1, LIN7A, LIX1, LMO3, LPAR4, LPAR6, LRAT, LRATD1, LRCH2, LRRC2, LRRC3B, LTN1, LY6G6D, LY75, LY75-CD302, LYPD1, LZTS1, MACC1,
MAFB, MAFF, MAMDC2, MANEA, MAP2, MAP7D2, MAP9, MATN3, MBNL3, MDM2, ME1, MED18, MEGF10, MEIOC, MEIS2, METTL9, MFAP3L, MGARP, MICU3, MINDY2, MIXL1, MKX, MMP16, MNDA, MOBP,
MORF4L2, MPPED2, MRPS15, MSX1, MSX2, MT1X, MT2A, MYCT1, MYRFL, MZT1, NAA30, NAALAD2, NANOG, NANOGP1, NANOGP8, NASP, NCAM1, NCKAP1, NEDD9, NEFH, NEFM, NEK3, NFE2, NFE2L3, NHLH2,
NIBAN1, NIPBL, NKTR, NKX1-2, NLGN1, NODAL, NPL, NPTX2, NR5A2, NRIP1, NRK, NRXN1, NRXN3, NSL1, NTRK2, NUCKS1, OGFRL1, OPRK1, OSBPL8, OTX2, P2RY1, PAG1, PANK2, PAPLN, PAQR9,
PATJ, PAWR, PAX3, PCDH10, PCDH17, PCDH18, PCDH7, PCDH8, PCK2, PCSK1, PCSK9, PDLIM3, PDZRN3, PGAP1, PGK1, PHACTR2, PHLDA1, PHLDA2, PHLDB2, PIK3C2A, PITX2, PLA2G4A, PLAAT1, PLAGL1, PLAT,
PLCL2, PLEKHA2, PLEKHH2, PLK2, PLPPR4, PLXNC1, PNISR, PNMA2, PNN, PPFIBP1, PPP1R3B, PPP4R4, PRDM1, PRDM5, PRELID2, PREX2, PRICKLE1, PRKAA2, PRKCB, PRNP, PROX1, PRR14L, PRRC2C, PRRX1, PRSS35,
PRTG, PSMA5, PTGER4, PTGR3, PUS7L, PYHIN1, PYY, PYY3, RAB39B, RAB3IP, RABGAP1L, RAC1, RARB, RASEF, RASSF4, RASSF8, RBAK, RBM20, RBM24, RBMS3, REL, RERG, RESF1, RET, RGMB,
RGS16, RHOB, RIN2, RORA, RORB, RPAIN, RPL37A, RPL37AP8, RSF1, RSPO3, RSRP1, RTKN2, RUFY2, RUNDC3B, S1PR3, SAMD4A, SATB2, SCIN, SCNN1G, SELENOP, SEMA3C, SEMA6A, SERPINB1, SERPINB9, SERPINE1,
SERPINE2, SFN, SFPQ, SFRP1, SFRP2, SH2B3, SHISA2, SHISA3, SKAP2, SKIC3, SKIDA1, SLC10A4, SLC12A1, SLC16A3, SLC16A7, SLC18A2, SLC1A2, SLC1A4, SLC30A1, SLC38A4, SLC7A11, SLIT2, SLITRK4, SLITRK5, SMARCA2,
SMCHD1, SMG1, SMIM10, SMIM10L2A, SMIM10L2B, SOCS1, SOX2, SOX3, SOX9, SP5, SP8, SPP1, SPRY2, SPRY4, SREK1, SSTR1, ST6GAL2, ST8SIA1, ST8SIA4, STC1, STC2, STMN2, STON2, STOX1, STYX,
SULF2, SUPT16H, SYNE2, SYT1, TAC1, TAFA2, TAFA4, TAGLN, TAP2, TBC1D32, TBX3, TBXT, TENM2, TEX15, TFAP2A, TFPI2, THBS1, THBS2, THRB, TIMP3, TLE4, TM6SF1, TMCC3, TMEFF2, TMEM150C,
TMEM170B, TMEM33, TMF1, TMTC3, TNF, TNFAIP6, TNFRSF11B, TNFRSF19, TNFSF11, TNFSF9, TNMD, TPR, TRDMT1, TRH, TRIB3, TRIM9, TRMT10A, TSC22D3, TSGA10, TSHZ1, TTC29, TTC3, TTC39B, TWIST1, UBE2D3,
UBE2QL1, UNC5A, UNC93A, VDAC3, VEGFA, VGLL3, VIL1, VLDLR, VMA21, VPS13A, VSNL1, VWA5B1, VWDE, WDHD1, WDR17, WDR72, WIF1, WLS, WNT5A, WNT5B, WNT8A, XK, YBX3, ZBTB10, ZCCHC12,
ZCCHC18, ZCCHC7, ZDBF2, ZDHHC21, ZEB2, ZFPM2, ZFR, ZIC1, ZMYM2, ZNF107, ZNF117, ZNF208, ZNF385C, ZNF490, ZNF595, ZNF638, ZNF703, ZNF708, ZNF711, ZNF716, ZNF718, ZNF726, ZNF728, ZNF729, ZNF732,
ZNF770, ZNF90, ZNF91, ZNF99
